PMC3728595-srep02327-s1.pdf-25-SPIB SPIB
Homo sapiens, Enrichr library Rummagene transcription factors

Study: PMC3728595
Set type: gene sets mined from supplementary tables of open-access papers
Resource: https://rummagene.com/

Genes (73):
ABHD3, ANKIB1, ARAP2, BST2, CAPN2, CBFA2T2, CCDC14, CCDC88A, CCDC90B, CELSR1, CHAC2, CNOT8, COPS6, CRTC1, DDX60, DECR1, DENND2C, DENND2D, DVL2, DYRK2, EFHD2, EIF3A, EIF4G1, ELF2, ENTPD4,
ESF1, EZH1, GSAP, HEXD, ITGA4, ITPR1, KANSL1, KLF2, LAT2, LGALS1, MAGEH1, MGA, MGAT1, MIEF1, MIER1, MMP17, MOGS, MTMR4, NADSYN1, NCR3, NDUFS5, NUDT16, NUP153, OSM, PI4KA,
PRKCSH, PRR11, PSMA2, PSMA3, PTK2, RABEP2, RAPGEF1, REXO1, RHOQ, S1PR2, SLC10A7, SMIM15, ST3GAL1, STK26, TLN1, TNFSF12, TNFSF12-TNFSF13, USPL1, ZFAND5, ZNF235, ZNF268, ZNF484, ZNF711
